Organism: Mus musculus
Source: Gene Ontology annotations
Aspect: molecular function
Evidence codes: IEA electronic annotation; ISO sequence orthology

Genes annotated directly (1):
- Nqo2 (N-ribosyldihydronicotinamide quinone reductase 2): enables, IEA; ISO

GO term: melatonin binding
Binding to melatonin.
Identifier: GO:1904408
Parent terms: is a binding
